histone H4K20 demethylase activity (GO:0035575)
Mus musculus, miEAA, GO Annotations indirect mature

microRNAs (15):
- mmu-miR-129-5p
- mmu-miR-136-5p
- mmu-miR-149-5p
- mmu-miR-155-5p
- mmu-miR-15a-5p
- mmu-miR-181a-5p
- mmu-miR-3110-5p
- mmu-miR-329-3p
- mmu-miR-362-3p
- mmu-miR-466f-3p
- mmu-miR-466i-3p
- mmu-miR-5125
- mmu-miR-669h-3p
- mmu-miR-669k-3p
- mmu-miR-7b-5p
